Organism: Homo sapiens
Source: Enrichr library Orphanet Augmented 2021
Set type: genes associated with a disease
Resource: http://www.orphadata.org/

Genes (101):
AC018755 AC079325 ADGRE3 AOAH APOBEC3A AQP9 C1orf162 C5AR1 CCR1 CD14 CD300A CD300C CD300E CD300LB CD300LF CEACAM3 CEACAM4 CFP CLEC12A CLEC4A CLEC4D CLEC4E CLEC7A CR1 CSF3R
CTSS CXCR1 CXCR2 CYTH4 DPEP2 FCER1G FCGR1A FCGR1BP FCGR1CP FCGR2A FCGR3A FCGR3B FCN1 FFAR2 FGL2 FGR FPR1 FPR2 GAPT HCK HK3 IGSF6 ITGAM ITGAX LILRA1
LILRA2 LILRA3 LILRA5 LILRA6 LILRB2 LILRB3 LIPN LRRC25 LST1 MCEMP1 MEFV MNDA MPEG1 MS4A14 MS4A6A MS4A7 MYO1F NCF1 NCF1B NCF1C NCF2 NFAM1 OR52K3P P2RY13 PADI4
PILRA PRAM1 PTAFR RASGRP4 RGS18 RNASE2 S100A12 S100A8 S100A9 SIGLEC10 SIGLEC14 SIGLEC5 SIGLEC7 SIGLEC9 SIRPB1 SIRPB2 SIRPD SLC11A1 SPI1 TBXAS1 TLR2 TLR8 TREM1 TREML4 TYROBP
VNN2

Set: Susceptibility to localized juvenile periodontitis ORPHA:447740
